ADO (Homo sapiens): relations recorded in MSigDB transcription factor motif sets

ADO has its expression controlled by AHR; CREB1; FOXA1; FOXO4; NR1H4; NRF1; REPIN1; RXRA; SP1; SREBF1; TFAP4; TFDP1; TP53; YY1; ZBTB14.